Organism: Homo sapiens
Source: miEAA, miRTarBase mature

microRNAs (24):
hsa-let-7a-5p, hsa-let-7b-5p, hsa-let-7c-5p, hsa-let-7d-5p, hsa-let-7e-5p, hsa-let-7f-5p, hsa-let-7g-5p, hsa-let-7i-5p, hsa-miR-192-5p, hsa-miR-202-3p, hsa-miR-215-5p, hsa-miR-3672, hsa-miR-374a-5p, hsa-miR-374b-5p, hsa-miR-4305, hsa-miR-4458, hsa-miR-4500, hsa-miR-4678, hsa-miR-5700, hsa-miR-6076, hsa-miR-6797-3p, hsa-miR-6864-3p, hsa-miR-7856-5p, hsa-miR-98-5p

microRNA set: ZNF443
